Gene set: Cells - Cultured Fibroblasts Male 20-29
Species: Homo sapiens
Database: Enrichr library GTEx Tissues V8 2023
Set type: genes expressed above or below average in a tissue or tissue sample
Resource: https://gtexportal.org/home/

Up-regulated or higher (100):
ADAM12, ADAM9, ADAMTS2, ALDH1L2, ARSJ, AZI2, BICC1, BRIX1, C6orf120, CALU, CCBE1, CCDC80, CD109, CEMIP, CITED2, CLEC11A, COL12A1, COL1A1, COL1A2, COL3A1, COL5A2, COL6A3, CYP19A1, DKK1, DSEL,
EDA2R, EIF2AK4, FAP, FBN1, FBN2, FKBP10, FKBP14, FN1, FRMD6, FSTL1, GCNT1, GDF5, GPR176, GPX8, GREM1, HIF1A, HOXC8, HS3ST3B1, IGF2BP1, IGF2BP2, IGF2BP3, IKBIP, KCNK2, KDELR3, LAMA4,
LAMC1, LOX, LOXL2, MAN2A1, MME, NABP1, NECTIN3, NID2, OLFML3, OPN3, OR1Q1, PAPPA, PCDH18, PCDHGA10, PCDHGA11, PCDHGA12, PCDHGB4, PCOLCE, PLOD2, PRR16, PSG1, PTX3, PXDN, RCN1, RCN3,
RECK, SBF2, SEC22B, SIM1, SNAI2, SRGAP1, STEAP1, STEAP1B, TGFBI, TMEM119, TNFRSF10D, TRAM1, TRAM2, TRIAP1, TTPAL, TWIST1, TWIST2, TXNRD1, ULBP1, ULBP3, VGLL3, WNT5A, XPOT, YIPF5, ZNF281
